Gene set: MP_ABNORMAL_BONE_MARROW_CAVITY_MORPHOLOGY
Species: Mus musculus
Database: MSigDB 2026.2.Mm, Mammalian Phenotype Ontology
Description: any structural anomaly of the medullary cavities of the bones
Exact source: MP:0000065

Members (30):
Ackr1, Ccdc154, Clcn7, Col11a1, Col2a1, Csf1, Ctsk, Dnmt3a, Ezh2, Fgr, Fos, Gja1, Hivep3, Hspg2, Ifitm5, Igf2, Lgals3, Lrrk1, Mir188, Ncor2, Nlrp3, Pkd1, Ppib, Rin3, Runx2,
Slc37a4, Src, Stim1, Tcirg1, Tnfsf11
